Organism: Xenopus laevis
Source: Gene Ontology annotations
Aspect: cellular component
Evidence codes: IEA electronic annotation

Genes annotated directly (1):
- lamb2.L (laminin subunit beta 2 L homeolog): part of, IEA

GO term: laminin-121 trimer
A laminin complex composed of alpha1, beta2 and gamma1 polypeptide chains.
Identifier: GO:0005608
Synonyms: laminin-121 complex; laminin-3 complex
Parent terms: is a laminin trimer
